# Myf5

Organism: Mus musculus
Source: miEAA, miRTarBase mature

microRNAs (4):
- mmu-miR-381-3p
- mmu-miR-501-5p
- mmu-miR-539-3p
- mmu-miR-669f-3p
